# autosomal dominant intellectual developmental disorder 26

Organism: Homo sapiens
Source: Alliance of Genome Resources disease annotations
Evidence codes: IAGP association of genotype and phenotype; IEA electronic annotation

An autosomal dominant intellectual developmental disorder that has material basis in an autosomal dominant mutation of the AUTS2 gene on chromosome 7q11.22.

Associated genes (1):
- AUTS2 (activator of transcription and developmental regulator AUTS2): implicated via orthology, IEA based on Auts2 (Mmu) | implicated, IAGP

Identifier: DOID:0070056
Synonyms: autosomal dominant mental retardation 26; autosomal dominant non-syndromic intellectual disability 26; MRD26
Parent terms: is a autosomal dominant intellectual developmental disorder
